Relations of Homo sapiens CCDC178 in curated interaction databases, through Pathway Commons

CCDC178 interacts with HNRNPU (IntAct/BioGRID) [PMID 30021884].